Disease: Imerslund-Grasbeck syndrome
Species: Homo sapiens
Database: GenCC gene-disease validity submissions
Identifier: MONDO:0009853

Genes (2):
- AMN (amnion associated transmembrane protein): supportive (autosomal recessive, Orphanet) PMID:21750092 PMID:26040326
- CUBN (cubilin): supportive (autosomal recessive, Orphanet) PMID:10080186
